Gene list: PMC7697769 F4a
Species: Homo sapiens
Database: Enrichr library PFOCR Pathways 2023
Study: PMC7697769
Set type: genes read from a pathway figure of a published paper
Resource: https://pfocr.wikipathways.org/

Genes (22):
AK1 C2 CAT IFNG IRF1 IRF3 JUN MAK NFKBIB RELA TAB2 TARBP2 TICAM1 TIRAP TLR2 TLR3 TLR4 TNFSF13B TRAF2 TRAF3 TRAF6 TYK2
